# gestational trophoblastic neoplasm

Organism: Drosophila melanogaster
Source: Alliance of Genome Resources disease annotations
Evidence codes: IEA electronic annotation

A group of diseases arising from pregnancy that are commonly associated with hyperplasia of trophoblasts (TROPHOBLAST) and markedly elevated human CHORIONIC GONADOTROPIN. They include HYDATIDIFORM MOLE, invasive mole (HYDATIDIFORM MOLE, INVASIVE), placental-site trophoblastic tumor (TROPHOBLASTIC TUMOR, PLACENTAL SITE), and CHORIOCARCINOMA. These neoplasms have varying propensities for invasion and spread.

Associated genes (5):
- CG4849 (uncharacterized protein): marker via orthology, IEA based on EFTUD2 (Hsa)
- CG8197 (uncharacterized protein): implicated via orthology, IEA based on NLRP7 (Hsa)
- Mlh1 (Mlh1): implicated via orthology, IEA based on MLH1 (Hsa)
- Pvr (PDGF- and VEGF-receptor related): marker via orthology, IEA based on PDGFRB (Hsa)
- spel1 (spellchecker1): marker via orthology, IEA based on MSH2 (Hsa)

Identifier: DOID:3590
Synonyms: gestational trophoblastic disease; gestational trophoblastic diseases; gestational trophoblastic neoplasia; gestational trophoblastic neoplasms
Parent terms: is a endometrial cancer; is a trophoblastic neoplasm
